# ATR human kinase ARCHS4 coexpression

Organism: Homo sapiens
Source: Enrichr library ARCHS4 Kinases Coexp
Set type: genes whose expression correlates most with the named gene across public RNA-seq samples
Resource: http://amp.pharm.mssm.edu/archs4

Genes (299):
AACSP1, ABCD2, AC013264.1, ACAP2, ACAT2, ADD2, ADNP, AGAP7P, AGTPBP1, AHCTF1, AHNAK, AKT3, ALMS1, AMPH, ANAPC1, ANKFY1, ANKRD44, AP000769.1, API5P1, API5P2, AQR, ARFGEF1, ARFGEF2, ASCC3, ASH1L,
ATM, ATOSA, ATP11B, AVIL, BDP1, BIRC6, BIVM-ERCC5, BLOC1S5-TXNDC5, BLTP1, BLTP2, BRCA2, BRD9P2, BTAF1, BTF3P7, C2orf66, CARNMT1, CASP8AP2, CATSPER2P1, CBX1P3, CEP120, CEP192, CEP350, CLIP1, CNOT1, CNTRL,
CRLF3, CSNK2A1, CTD-2298J14.1, DDX17, DDX20, DDX42, DENND4A, DHX38, DHX9, DICER1, DIP2C, DMXL1, DNAJC10, DNAJC13, DNM1L, DOCK11, DOP1A, DTX2, ELMO2P1, ERBIN, ERC1, ERCC6L2, FAM110B, FASTKD3, FHIP1B,
FNDC11, GAPDHP20, GRAMD4P2, GSDMB, HEATR1, HECTD1, HELZ, HERC1, HNRNPU, HUWE1, ICE1, INTS10, IP6K2, IPO7, IQGAP1, ITPR2, ITPRID1, JAK1, KANSL2, KB-1247B1.1, KCNQ3, KDM3A, KLHL24, KMT2C, KPNA6,
KRT8P3, LARGE1, LIMCH1, LNPEP, LRBA, LRFN3, LRPPRC, LTV1, LYST, MACF1, MAP3K1, MAP3K2, MBNL1, MDM4, MED13, MED13L, METTL15P1, MGA, MIX23P3, MORF4L1P5, MPDZ, MSL1, MTCYBP7, MTDH, MYCBP2,
NBPF10, NBPF12, NBPF20, NIPBL, NLGN1, NOP2, NR2C2, NR3C1, NSD1, NUFIP2, NUP153, NUP205, OGFOD1, OGT, OPA1, OR6M1, OSBPL8, OTUD4, OTULIN, PARP2, PCF11, PCID2, PCNX1, PDE7A, PDPR,
PDS5A, PDS5B, PDZD8, PGAM1P10, PHF3, PIK3CA, PIKFYVE, PKN2, PLCG2, PLCL2, PLEKHB2, PMS2CL, PNPLA5, PORCN, PPP1R15B, PPP1R21, PPP6R3, PRKDC, PSME4, PTAR1, PTCHD1, PUM2, PUS7L, R3HDM1, RABGAP1,
RANBP2, RASAL2, RCC2P6, RDH10, RFC1, RIC1, RICTOR, RIF1, RLIM, RNF169, RP11-29O13.1, RP11-327P2.7, RP11-347J14.4, RP11-453N18.1, RP11-50D9.4, RP11-530N7.2, RP11-74C1.2, RP11-767L7.1, RP11-83M16.4, RP11-91P24.1, RP3-419C19.3, RP3-468K18.5, RPL23P11, RPL30P2, RPL32P26,
RPL39P26, RPS12P28, RPS26P35, RPS3AP50, SAAL1, SACS, SCAF11, SCMH1, SCN8A, SEC22C, SELENOI, SEMA4F, SENP5, SETX, SF3B3, SFXN4, SHPRH, SLC25A51, SLC38A1, SLCO4C1, SLK, SMC5, SMC6, SMCHD1, SMG1,
SMG1P1, SMG1P3, SNX13, SNX19P2, SNX25, SNX27, SPG11, SPMAP2L, SPPL3, SPRED2, SPTLC2, STK4, STX12, STX2, STX8P1, SYNE2, TASL, TASOR, TASOR2, TBC1D19, TBC1D3P5, THADA, TIMM9P2, TIPE2, TIPRL,
TNFSF11, TNPO1, TOPBP1, TPR, TRIM43, TRIP12, TRMU, TRPM7, TTC14, UBE2F-SCLY, UBE3C, UBR1, UBR4, UBR5, UGGT1, UHMK1, UNC5A, UPP2, URB1, USP1, USP15, USP24, USP34, USP9YP14, UTRN,
VN1R85P, VPS13A, VPS13B, VPS13C, VPS13D, WAPL, WASHC4, WDR3, WDR36, WDR47, XPO1, XRN1, YTHDC2, ZBED4, ZBED6, ZC3H11A, ZFP37, ZNF407, ZNF491, ZNF620, ZNF782, ZNF804B, ZNF81, ZNF839P1
